# Zhx3 (zinc fingers and homeoboxes 3)

Organism: Mus musculus
Source: DoRothEA, low-confidence levels D and E
Confidence scale: A (highest, curated) to E (lowest, predicted from motifs or co-expression)

Confidence E, negative mode of regulation (574):
Mif4gd, Vegfa, Baz1b, H2bc21, Ostf1, Ppfibp2, Smarcd2, Pskh1, Ing2, Tor1aip1, Fam168b, Gdf15, Mtm1, Galnt15, Pard3, Cd99l2, Ceacam13, Galnt2, Eif4ebp2, Olah, Cutc, Smco4, Tacr2, Fkbp5, Fam110a,
Pdk2, Lama2, Kank2, Acsf2, Vkorc1l1, Rtf1, Gyg1, Tceal3, Ces1g, Calcoco2, Prkd1, Wbp1l, Fbxo21, Slc9d1, Agap1, Gdpd3, Timp4, Ldlrad4, Jade1, Rai2, Pofut1, Ankfy1, Ttpal, Glg1, Ginm1,
Slc44a2, Daam2, Rock2, Rnf26, Crot, Psmb9, Spock1, Prkar2a, Atp1a2, Scn7a, Szrd1, Ctif, 1700025G04Rik, Cep350, Arhgap10, Svil, Apcdd1, Axin2, Atg13, Apbb2, Agtr1a, Eif4g3, Tfdp2, Ces1b, Pnp,
Ubxn10, Mapkap1, Usp34, Coro6, Irf7, Inka2, Nudt16, Trip12, Mcfd2, Chrdl1, Mecp2, Rbm15b, Pias1, Acot3, Pitpna, Zfyve9, Csk, 6430548M08Rik, Nuak1, Rnf150, Kcnb1, Plpp5, Kctd18, Scube1, Klhl42,
Mtcl2, Tbcel, Mbtps1, Ubn1, Ocrl, Pex19, Ik, Serinc3, Noct, Setd7, Eif2ak4, Ski, Vps13d, Zfp106, Parn, Tmt1a3, Hnrnpul1, Tln1, Fbn1, Dhrs1, Dstn, Tpm1, Fat4, Wnk3, Pdgfra,
Usp54, Dstyk, Ceacam14, Jade2, Hlf, Nrarp, Pth1r, Limk2, Pdk3, Sh3bp4, Bcl2l2, Carnmt1, Dtx2, Rad51b, Ccdc9b, Atxn1l, Ceacam5, Nfic, Aox1, Add1, Pigs, Vezf1, Hdac4, Atat1, Mtor,
Nexn, Fam168a, Greb1l, Nptx2, Ldb3, Ip6k1, Golgb1, BC004004, Pitpnm3, Rere, Gnaz, Ivns1abp, Fign, Ankrd33b, Macf1, Rtl6, Apob, Tslp, Rgma, Slc35e3, St3gal1, Ptch1, Klhl21, Egfr, Sh3d19,
Casp1, Epm2a, Erc1, Psg26, Zfp287, Klf13, Zmiz1, Sall2, Tgoln1, Map3k3, Lats2, Tmtc1, Ipo9, Brd3, Pik3ip1, Galnt2l, Dync1i1, Cyp2u1, Usp44, Rnf13, Extl3, Eef2k, Vcl, Shc3, Nanos1,
F8, Herpud2, Sec22c, Eml1, Nlrx1, Tmt1a2, Tceal5, D430019H16Rik, Fermt2, Ptprg, Nf2, Psme2, Large1, Slc48a1, Angptl3, Kirrel1, Rasgrp2, Slc38a11, Ca2, Tecpr2, Ascc1, Arhgef26, Plpp1, Kcnma1, Tmem109,
Vit, Wdr19, Ube4b, Acot1, Mamdc2, Maoa, Mxi1, Sun2, Psg28, Mtss1, Kifbp, Hspg2, Phf19, Foxk1, Ppp1cb, Inpp5a, Mavs, Crtap, Ceacam2, Rab4a, Ces1d, Psme2b, Aard, Adh5, Lpp,
Ssh2, Ccn5, Rab31, Acat1, Lamc1, Zbtb47, Klhl29, Cdc42ep1, Cers6, Hexim1, Fstl1, Ppp4r1, Polb, Atl3, Per1, Tbc1d2b, Hook2, Traf2, Tceal1, Mical2, Psg27, Ceacam1, Prodh, Ceacam11, Herc1,
Celf2, Uvrag, Mef2a, Ptbp3, Nfyb, Zbtb8a, Polr3h, Cacnb2, Carmil1, Itsn1, Sfrp5, Lifr, Kif3b, Fbxo30, Rptor, Prkca, Thra, Psmc5, Ttc23, Ica1l, Tnfsf13b, Stim1, Pcyt1b, Prdm11, Nfkb2,
Pex11a, Foxo1, Cald1, Tsc22d3, Dtna, Churc1, Usp53, Nadk2, Zeb1, Pcdhgc3, Pik3r1, Prelp, Sap30l, Cks2, Adarb1, Kif13a, Vsig4, Fhip2a, Ptpn21, Megf8, Agtr1b, Lypla2, Foxn3, Kank1, Csde1,
Sorbs1, Trim69, Map1b, Nbr1, Tmx4, Pfkm, C1rl, Zcchc24, Herc2, Vapb, Zfp689, Adi1, Dixdc1, Klf9, Acot5, Mef2d, Ddx24, Dcaf6, Rab7b, Ctdspl, Osbpl1a, Faf1, Mfge8, Ift54, Rnd1,
Pip5k1c, Bcl2l13, Zfp641, Stambpl1, Zfp763, Rock1, Man1a2, Tom1l1, Timp3, G0s2, Ceacam10, Armc8, Hbegf, Tbc1d16, Acacb, Rnf19b, Asb13, Wasf3, Ptpn14, Cdc42ep4, Wasf2, Wdr81, Hrct1, Cd163, Atrn,
Rabgap1, Ptprm, Htatsf1, Slc50a1, Sox13, Tns1, Cited2, Senp2, Cks1b, Sort1, Samhd1, Pdzrn3, Lsm7, Klf7, Txnip, Slc16a12, Tmigd3, Ccdc69, Hspb7, Fyco1, Itga5, Tmem192, Ahnak, Tgfbrap1, Klf15,
Dse, Setd1b, Tmod1, Gpatch8, Omd, Ism1, Arhgap35, Sbds, Cnr1, Palld, Nid1, Uck1, Akt3, Sin3a, Prkn, Psg23, Rassf4, Nfe2l1, Kif1c, Angptl1, Zkscan2, Rims3, Ptpn11, Itga9, Aass,
Arhgap1, Ces1c, Rasl10b, Pnp2, Acvr1, Arhgap6, Parva, Snap29, Hacl2, Ceacam12, Slc44a1, Plek2, Cdyl, Etnk2, H2bc18, Popdc1, H2bc14, Psg22, Jcad, Zmynd11, Obsl1, Ston1, Tln2, Aff2, Sh3yl1,
Ceacam3, Zbtb16, Adcy3, Gfod1, H6pd, Clip3, Sh3rf3, Abcc2, Plxna4, Enox2, Nudt16l2, Dag1, Adh1, Plxnb1, Pacsin2, Crebbp, Agl, Opn1sw, Dennd1a, Tgfbr3, Ankrd40, Cd300lg, Tmem245, Rad21, Ip6k3,
Bhlhe40, Sparcl1, Kcnip3, Adamts15, Tmem252, Psg19, Nsd1, Lpin1, Txnrd1, Cbx6, Plcd3, Tox2, Tnfrsf18, Tob2, Fbxo32, Cab39l, Irf9, Nfia, Cds2, Klhl10, Appl2, Tbc1d1, Tlcd4, Brinp2, Ppm1b,
Myzap, Lmod1, Inmt, Rev3l, Dync1h1, Tmem86a, Fto, Uba6, Rxra, Nfatc3, Npr2, Psg29, Prkaa1, Mrtfb, Sox5, Tmem43, Psg17, Psg21, Spata6l, Rnf216, Psg18, Otud7b, Sync, Ces1h, Cbx7,
Nt5dc3, Prkag2, Abhd2, Slc25a18, Nacc2, Ash1l, Cfl2, Hif3a, Dym, Psg20, Tmt1a, Ptprb, Dipk1a, Moap1, Pnmt, Marcks, Rps6ka2, Zbed3, Lin52, Scrn1, Thumpd1, Tacc1, Psg16, Mitf, Ulk2,
Ndrg2, Zfhx3, Tead1, Slc45a1, Psg25, Itga1, Rnf115, Acot2, Sema4a, Fibin, Tceal6, Snx29, Mxd4, Gpr107, Bbs12, Susd5, Dsel, Nkd1, Adra1b, Tmem129, Casc3, Son, Bace1, Methig1
